microRNA set: PPIF
Species: Homo sapiens
Database: miEAA, NPInter mature

microRNAs (46):
hsa-miR-1203, hsa-miR-1244, hsa-miR-125a-3p, hsa-miR-125b-1-3p, hsa-miR-128-3p, hsa-miR-1294, hsa-miR-1297, hsa-miR-1301-3p, hsa-miR-145-3p, hsa-miR-1470, hsa-miR-15a-3p, hsa-miR-15b-3p, hsa-miR-16-1-3p, hsa-miR-195-3p, hsa-miR-196b-3p, hsa-miR-1972, hsa-miR-216a-3p, hsa-miR-22-3p, hsa-miR-26a-2-3p, hsa-miR-26b-3p, hsa-miR-27a-3p, hsa-miR-27b-3p, hsa-miR-302b-3p, hsa-miR-302d-3p, hsa-miR-3156-5p,
hsa-miR-3180-3p, hsa-miR-3202, hsa-miR-323a-3p, hsa-miR-337-3p, hsa-miR-33a-3p, hsa-miR-3681-3p, hsa-miR-424-3p, hsa-miR-4269, hsa-miR-4297, hsa-miR-4307, hsa-miR-431-3p, hsa-miR-4319, hsa-miR-491-3p, hsa-miR-497-3p, hsa-miR-542-3p, hsa-miR-548c-3p, hsa-miR-551b-3p, hsa-miR-586, hsa-miR-615-3p, hsa-miR-665, hsa-miR-6838-5p
